# CGN

Organism: Homo sapiens
Source: Harmonizome dataset Pathway Commons Protein-Protein Interactions
Set type: interacting protein
Association: protein-protein associations from low-throughput or high-throughput protein-protein interaction data
Measurement: association by data aggregation

cingulin.  (NCBI Entrez Gene Database, 57530)

Genes (425):
ABLIM1, ACAD11, ACSM2B, ACTB, ACTN1, ACTN3, ACTR3, AFDN, AKAP8, AKAP9, AKT1S1, AMOT, AMOTL1, ANAPC1, ANAPC5, ANKFY1, AP2A1, ARAF, ARHGEF2, ARPC2, ASB2, ATG2A, BAD, BAIAP2, BAIAP2L1,
BAZ1A, BCAR1, BCLAF1, BICD1, BRAF, BRD8, C1QBP, CCAR1, CCDC106, CCDC85C, CCP110, CDC16, CDC5L, CDK18, CEP152, CEP192, CEP250, CEP72, CEP85, CHM, CLASP1, CLASP2, CLCF1, CNN1, CNTRL,
CNTROB, COIL, COPB2, COPG2, CPAP, CPSF6, CPT1A, CPVL, CRTC1, CSE1L, CSNK1A1, CSPP1, CTNNB1, CTTN, CWC15, CWC27, CYLD, DBN1, DCAF7, DDX39A, DDX3X, DDX41, DDX50, DENND4A, DLGAP4,
DNTTIP1, DOK6, ECPAS, EDC4, EEF1A2, EFTUD2, EIF2A, EIF4E2, EIF4ENIF1, ENTR1, EPB41L5, EPS15L1, ESR1, ESR2, EXOSC10, EXOSC4, F11R, FAM120A, FAM53C, FIP1L1, FLG, FLNB, FLNC, FMR1, FOXO3,
FTSJ3, FUBP3, FXR2, GCC2, GFAP, GIGYF1, GNB3, GNL2, GNL3, GOLGA3, GOLGA4, GRIP1, GSN, GSPT1, GTF3C1, GTF3C2, GTF3C3, GTF3C4, GTF3C5, GTPBP4, H1-2, H2BC12L, H4C6, HCFC1, HCFC2,
HDAC4, HDAC7, HEATR4, HNRNPCL1, HNRNPH2, HP1BP3, HR, HSPA1B, HSPA6, HSPA8, HTATSF1, IRS2, JCAD, KANK2, KATNAL2, KHDRBS1, KIAA1549, KIAA1671, KIF1B, KIF1C, KIF23, KIF5B, KIRREL1, KLC1, KLC2,
KLC3, KLC4, KRI1, KSR1, LACTB, LAD1, LAMB1, LARP1, LAS1L, LATS1, LATS2, LIMA1, LIMD1, LIN7C, LMO7, LNX1, LONP1, LRRC1, LRRC59, LSR, LYAR, LZTS2, MAGI1, MAP3K2, MARK2,
MARK3, MAST2, MAST3, MED1, MED12, MED13, MED14, MED16, MED17, MED23, MED24, MED27, MED4, MIDEAS, MIPOL1, MKI67, MLLT1, MOB1A, MPDZ, MPHOSPH9, MRPL44, MRPL45, MRPS15, MRPS2, MRPS21,
MRPS22, MRPS27, MRPS31, MRPS5, MRPS9, MTA2, MYBBP1A, MYH13, MYH14, MYH4, MYH7, MYH7B, MYL6, MYLK2, MYO1C, MYO1D, MYO3B, NADK, NAT10, NBPF8, NCBP1, NCKAP5L, NCOA3, NEBL, NEFH,
NIN, NINL, NKRF, NME7, NOLC1, NOP56, NOTCH1, NOTCH2, NRIP1, NUP205, OFD1, OSBPL3, PABPC1L, PABPC3, PABPC5, PAK4, PALS1, PARD3, PATJ, PBRM1, PDZD11, PELP1, PES1, PFKFB2, PHLDB2,
PIK3R4, PIP, PKP2, PKP3, PKP4, PLEKHA1, PLEKHA5, PLEKHA7, PLEKHG1, POLR1E, POM121, PPP1R13B, PPRC1, PRDX3, PRDX4, PREPL, PRKCI, PRKDC, PRKRA, PROSER2, PRPF31, PRPH, PRRC2C, PSMD1, PSMD12,
PTCD3, PTPN13, PTPN14, PTPN23, PURA, PURB, PWP1, RAB11FIP1, RAB11FIP2, RABEP1, RACK1, RADIL, RAF1, RALY, RASSF8, RBM10, RBM14, RBM15, RBM25, RBM28, RBM43, RBM47, RBMXL2, REEP1, RFC1,
RFC2, RFC4, RIMS2, RMDN3, RPF2, RPL10A, RPL13AP3, RPL17, RPL18A, RPL23, RPL23A, RPL29, RPL32, RPL36, RPL36AL, RPL3L, RPL7, RPL7A, RPLP0, RPS11, RPS13, RPS16, RPS17, RPS18, RPS24,
RPS25, RPS26, RPS27L, RPS3, RPS4X, RPS4Y1, RPS6, RPS7, RPS9, RRBP1, RRP1, RRP12, RRP1B, RTCB, SCN1A, SEC16A, SEMG2, SENP3, SERBP1, SF3A1, SF3B3, SFN, SHROOM2, SHROOM3, SIN3A,
SIPA1L1, SIPA1L2, SIPA1L3, SIRT7, SLC25A6, SLC7A6, SMARCA5, SMARCC2, SMC1A, SMN2, SMTN, SND1, SORBS1, SPICE1, SPOUT1, SPRR1B, SPTBN2, SRGAP2, SRRM2, SRSF2, SRSF5, SSR1, SSX2IP, STAU1, STK31,
STXBP4, SURF6, SYNGAP1, TAF15, TBC1D1, TBC1D4, TBK1, TBKBP1, TCHP, TCOF1, TEX10, THOC6, TIAM1, TJP1, TJP2, TNRC6B, TOGARAM1, TP53BP2, TRIM24, TRIP11, TSC1, TSC2, TTC21B, UBA52, UBC,
UBN1, UBR3, USP54, USP8, VAMP8, VIM, VMAC, VPS41, WDR18, WDR62, WNK4, YWHAB, YWHAE, YWHAG, YWHAH, YWHAQ, YWHAZ, ZC3H18, ZC3HAV1, ZFP36L2, ZFP91, ZFR, ZNF512B, ZNF638, ZSWIM9

Link: http://www.ncbi.nlm.nih.gov/gene/57530
